# ATP metabolic process

Organism: Caenorhabditis elegans
Source: Gene Ontology annotations
Aspect: biological process
Evidence codes: IDA direct assay; IEA electronic annotation; IMP mutant phenotype

The chemical reactions and pathways involving ATP, adenosine triphosphate, a universally important coenzyme and enzyme regulator.

Genes annotated directly (3):
- argk-1 (arginine kinase): involved in, IMP PMID:32203922
- figl-1 (AAA domain-containing protein;Fidgetin-like protein 1;Spastin/Vps4 C-terminal domain-containing protein): involved in, IDA PMID:15581640
- ntp-1 (Nucleoside-triphosphatase ntp-1): involved in, IDA PMID:15102851

Genes annotated directly: involved in, IEA (7):
atp-1, atp-2, F38B2.4, let-754, spe-5, vha-12, vha-13

Further genes annotated to more specific terms (43):
aldo-1 aldo-2 asb-1 asb-2 asg-1 asg-2 atp-3 atp-4 atp-5 atp-6 C50D2.7 cox-5B cyc-1 enol-1 F58F12.1 gpd-1 gpd-2 gpd-3 gpd-4 gpi-1 hpo-18 hxk-1 hxk-2 hxk-3 ipgm-1
ndx-4 parg-1 parg-2 pfk-1.1 pfk-1.2 pgk-1 pyk-1 pyk-2 R04F11.2 R05D3.6 R53.4 T26E3.7 tpi-1 unc-32 vha-10 Y69A2AR.18 Y82E9BR.3 ZC262.5

Identifier: GO:0046034
Synonyms: ATP metabolism
Parent terms: is a nucleoside triphosphate metabolic process; is a purine ribonucleotide metabolic process; is a purine ribonucleoside triphosphate metabolic process
Child terms with annotated genes: glycolytic process (19); ATP biosynthetic process (24); ATP generation from poly-ADP-D-ribose (2)
